Organism: Homo sapiens
Source: DisGeNET, curated associations
Class: Disease or Syndrome

Associated genes (102):
- POMC (proopiomelanocortin): score 0.31; CTD; 6 papers
- ABAT (4-aminobutyrate aminotransferase): score 0.30; CTD; 1 papers
- ACAT1 (acetyl-CoA acetyltransferase 1): score 0.30; CTD; 1 papers
- ACHE (acetylcholinesterase (Yt blood group)): score 0.30; CTD; 2 papers
- ADCYAP1 (adenylate cyclase activating polypeptide 1): score 0.30; CTD; 1 papers
- ADORA2A (adenosine A2a receptor): score 0.30; CTD; 1 papers
- ADRA1B (adrenoceptor alpha 1B): score 0.30; CTD; 1 papers
- AGT (angiotensinogen): score 0.30; CTD; 1 papers
- ALAD (aminolevulinate dehydratase): score 0.30; CTD; 1 papers
- ALPL (alkaline phosphatase, biomineralization associated): score 0.30; CTD; 2 papers
- APEX1 (apurinic/apyrimidinic endodeoxyribonuclease 1): score 0.30; CTD; 1 papers
- APOE (apolipoprotein E): score 0.30; CTD; 1 papers
- ATP7A (ATPase copper transporting alpha): score 0.30; CTD; 1 papers
- BCHE (butyrylcholinesterase): score 0.30; CTD; 3 papers
- BDNF (brain derived neurotrophic factor): score 0.30; CTD; 3 papers
- CAT (catalase): score 0.30; CTD; 3 papers
- CCK (cholecystokinin): score 0.30; CTD; 1 papers
- CHAT (choline O-acetyltransferase): score 0.30; CTD; 1 papers
- CHRM1 (cholinergic receptor muscarinic 1): score 0.30; CTD; 5 papers
- CHRNA3 (cholinergic receptor nicotinic alpha 3 subunit): score 0.30; CTD; 1 papers
- CHRNA4 (cholinergic receptor nicotinic alpha 4 subunit): score 0.30; CTD; 2 papers
- CHRNA5 (cholinergic receptor nicotinic alpha 5 subunit): score 0.30; CTD; 2 papers
- CHRNA7 (cholinergic receptor nicotinic alpha 7 subunit): score 0.30; CTD; 5 papers
- CHRNB4 (cholinergic receptor nicotinic beta 4 subunit): score 0.30; CTD; 2 papers
- CLU (clusterin): score 0.30; CTD; 1 papers
- ABCC2 (ATP binding cassette subfamily C member 2): score 0.30; CTD; 1 papers
- CNR1 (cannabinoid receptor 1): score 0.30; CTD; 1 papers
- CRH (corticotropin releasing hormone): score 0.30; CTD; 6 papers
- CYP11A1 (cytochrome P450 family 11 subfamily A member 1): score 0.30; CTD; 1 papers
- DRD1 (dopamine receptor D1): score 0.30; CTD; 2 papers
- DRD2 (dopamine receptor D2): score 0.30; CTD; 3 papers
- DRD3 (dopamine receptor D3): score 0.30; CTD; 1 papers
- FAAH (fatty acid amide hydrolase): score 0.30; CTD; 1 papers
- FGF2 (fibroblast growth factor 2): score 0.30; CTD; 1 papers
- FOXG1 (forkhead box G1): score 0.30; CTD; 1 papers
- FOS (Fos proto-oncogene, AP-1 transcription factor subunit): score 0.30; CTD; 4 papers
- GABRA5 (gamma-aminobutyric acid type A receptor subunit alpha5): score 0.30; CTD; 1 papers
- GAD2 (glutamate decarboxylase 2): score 0.30; CTD; 2 papers
- GAMT (guanidinoacetate N-methyltransferase): score 0.30; CTD; 1 papers
- GNB3 (G protein subunit beta 3): score 0.30; CTD; 1 papers
- GRIK1 (glutamate ionotropic receptor kainate type subunit 1): score 0.30; CTD; 1 papers
- HTR1A (5-hydroxytryptamine receptor 1A): score 0.30; CTD; 3 papers
- HTR1B (5-hydroxytryptamine receptor 1B): score 0.30; CTD; 1 papers
- IDH2 (isocitrate dehydrogenase (NADP(+)) 2): score 0.30; CTD; 1 papers
- IFNB1 (interferon beta 1): score 0.30; CTD; 1 papers
- IL1B (interleukin 1 beta): score 0.30; CTD; 1 papers
- IL6 (interleukin 6): score 0.30; CTD; 1 papers
- IMPA1 (inositol monophosphatase 1): score 0.30; CTD; 1 papers
- INS (insulin): score 0.30; CTD; 2 papers
- KCNA2 (potassium voltage-gated channel subfamily A member 2): score 0.30; CTD; 1 papers
- KCNJ11 (potassium inwardly rectifying channel subfamily J member 11): score 0.30; CTD; 1 papers
- KCNQ2 (potassium voltage-gated channel subfamily Q member 2): score 0.30; CTD; 1 papers
- LEP (leptin): score 0.30; CTD; 1 papers
- LETM1 (leucine zipper and EF-hand containing transmembrane protein 1): score 0.30; CTD; 1 papers
- MECP2 (methyl-CpG binding protein 2): score 0.30; CTD; 1 papers
- MT3 (metallothionein 3): score 0.30; CTD; 1 papers
- NGF (nerve growth factor): score 0.30; CTD; 1 papers
- NGFR (nerve growth factor receptor): score 0.30; CTD; 1 papers
- NOS1 (nitric oxide synthase 1): score 0.30; CTD; 1 papers
- NOS2 (nitric oxide synthase 2): score 0.30; CTD; 1 papers
- NPY (neuropeptide Y): score 0.30; CTD; 3 papers
- OPRK1 (opioid receptor kappa 1): score 0.30; CTD; 2 papers
- OPRM1 (opioid receptor mu 1): score 0.30; CTD; 2 papers
- OXT (oxytocin/neurophysin I prepropeptide): score 0.30; CTD; 6 papers
- PAM (peptidylglycine alpha-amidating monooxygenase): score 0.30; CTD; 1 papers
- PDYN (prodynorphin): score 0.30; CTD; 1 papers
- POLG (DNA polymerase gamma, catalytic subunit): score 0.30; CTD; 2 papers
- PRKCD (protein kinase C delta): score 0.30; CTD; 1 papers
- PTGS2 (prostaglandin-endoperoxide synthase 2): score 0.30; CTD; 1 papers
- PVALB (parvalbumin): score 0.30; CTD; 1 papers
- REST (RE1 silencing transcription factor): score 0.30; CTD; 1 papers
- SLC1A1 (solute carrier family 1 member 1): score 0.30; CTD; 1 papers
- SLC2A1 (solute carrier family 2 member 1): score 0.30; CTD; 3 papers
- SLC6A1 (solute carrier family 6 member 1): score 0.30; CTD; 1 papers
- SLC6A2 (solute carrier family 6 member 2): score 0.30; CTD; 1 papers
- SLC8A1 (solute carrier family 8 member A1): score 0.30; CTD; 1 papers
- SLC8A3 (solute carrier family 8 member A3): score 0.30; CTD; 1 papers
- SOD2 (superoxide dismutase 2): score 0.30; CTD; 1 papers
- SST (somatostatin): score 0.30; CTD; 3 papers
- SSTR2 (somatostatin receptor 2): score 0.30; CTD; 1 papers
- CDKL5 (cyclin dependent kinase like 5): score 0.30; CTD; 1 papers
- SYN2 (synapsin II): score 0.30; CTD; 1 papers
- TBCD (tubulin folding cofactor D): score 0.30; CTD; 1 papers
- TCF4 (transcription factor 4): score 0.30; CTD; 1 papers
- TRH (thyrotropin releasing hormone): score 0.30; CTD; 2 papers
- TSC1 (TSC complex subunit 1): score 0.30; CTD; 1 papers
- TSC2 (TSC complex subunit 2): score 0.30; CTD; 2 papers
- SLC30A1 (solute carrier family 30 member 1): score 0.30; CTD; 1 papers
- MPDZ (multiple PDZ domain crumbs cell polarity complex component): score 0.30; CTD; 1 papers
- NRP2 (neuropilin 2): score 0.30; CTD; 1 papers
- SIGMAR1 (sigma receptor chaperone 1): score 0.30; CTD; 1 papers
- PNKP (polynucleotide kinase 3'-phosphatase): score 0.30; CTD; 1 papers
- GHRL (ghrelin and obestatin prepropeptide): score 0.30; CTD; 1 papers
- RBFOX1 (RNA binding fox-1 homolog 1): score 0.30; CTD; 1 papers
- CNNM2 (cyclin and CBS domain divalent metal cation transport mediator 2): score 0.30; CTD; 1 papers
- PLPPR1 (phospholipid phosphatase related 1): score 0.30; CTD; 1 papers
- SLC17A7 (solute carrier family 17 member 7): score 0.30; CTD; 1 papers
- SLC12A5 (solute carrier family 12 member 5): score 0.30; CTD; 1 papers
- MIB1 (MIB E3 ubiquitin protein ligase 1): score 0.30; CTD; 1 papers
- PIGM (phosphatidylinositol glycan anchor biosynthesis class M): score 0.30; CTD; 1 papers
- HCN1 (hyperpolarization activated cyclic nucleotide gated potassium channel 1): score 0.30; CTD; 1 papers
- D2HGDH (D-2-hydroxyglutarate dehydrogenase): score 0.30; GENOMICS_ENGLAND; 0 papers

Disease: Tonic Seizures
UMLS: C0270844
